Organism: Homo sapiens
Source: Enrichr library GWAS Catalog 2025
Set type: genes mapped to variants associated with a trait
Resource: https://www.ebi.ac.uk/gwas

Genes (15):
ANK3, EXD1, FOXP2, HLA-DQA2, HLA-DQB1, HTT, INO80, LEO1, LRPPRC, MAPK6, NCAM1, NLGN1, PIK3C3, REEP4, SYT14

Gene list: FRAILTY INDEX
